Organism: Homo sapiens
Source: Harmonizome dataset HMDB Metabolites of Enzymes
Set type: metabolite
Association: protein-metabolite associations by manual literature curation
Measurement: association by literature curation

Genes (39):
B3GALT5, B3GNT5, CD1A, CD1B, CD1C, CD1D, CD1E, CPTP, GBA2, GBGT1, GLTP, GLTPD2, GM2A, GPAA1, LBP, NPC2, PIGA, PIGB, PIGC, PIGF, PIGG, PIGH, PIGK, PIGL, PIGM,
PIGN, PIGO, PIGP, PIGQ, PIGS, PIGT, PIGU, PIGV, PIGW, PIGX, PIGY, PIGZ, PLEKHA8, PLEKHA8P1

Gene set: Ganglioside GQ1c (d18:0/16:0)
Link: http://www.hmdb.ca/metabolites/HMDB11934
